oxidoreductase activity, acting on paired donors, with incorporation or reduction of molecular oxygen, another compound as one donor, and incorporation of one atom of oxygen
Homo sapiens, Gene Ontology annotations

Catalysis of an oxidation-reduction (redox) reaction in which hydrogen or electrons are transferred from each of two donors, and one atom of oxygen is incorporated into one donor.

Identifier: GO:0016716
Parent terms: is a monooxygenase activity; is a oxidoreductase activity, acting on paired donors, with incorporation or reduction of molecular oxygen
Child terms with annotated genes: C-4 methylsterol oxidase activity (3); tyrosinase activity (2); CMP-N-acetylneuraminate monooxygenase activity (1); cholesterol 26-hydroxylase activity (1); fatty acid 2-hydroxylase activity (1); sphingolipid C4-monooxygenase activity (1)
Aspect: molecular function
Evidence codes: IDA direct assay; IEA electronic annotation

Genes annotated directly (1):
- CYP27A1 (cytochrome P450 family 27 subfamily A member 1): enables, IDA (has input 7-ketocholesterol; has output oxysterol) PMID:21411718; IEA

Further genes annotated to more specific terms (8):
- CH25H (cholesterol 25-hydroxylase)
- FAXDC2 (fatty acid hydroxylase domain containing 2)
- MSMO1 (methylsterol monooxygenase 1)
- FA2H (fatty acid 2-hydroxylase)
- TYRP1 (tyrosinase related protein 1)
- DEGS2 (delta 4-desaturase, sphingolipid 2)
- CMAHP (cytidine monophospho-N-acetylneuraminic acid hydroxylase, pseudogene)
- TYR (tyrosinase)
